Kif24
Mus musculus, miEAA, miRTarBase mature

microRNAs (11):
mmu-miR-10a-5p, mmu-miR-10b-5p, mmu-miR-1195, mmu-miR-1199-5p, mmu-miR-1934-5p, mmu-miR-3082-5p, mmu-miR-3089-5p, mmu-miR-339-5p, mmu-miR-669f-3p, mmu-miR-706, mmu-miR-876-5p
